# hsa-miR-34c-5p

Organism: Homo sapiens
Source: Harmonizome dataset TargetScan Predicted Conserved microRNA Targets
Set type: microRNA
Association: target gene-microRNA associations predicted using conserved miRNA seed sequences
Measurement: association by computational motif search

Genes (651):
ALG13 RGS17 TGIF2 FGD6 PKP4 BRINP1 TRIM67 OSGIN2 GOLPH3L AREG RRAS LRRC40 MSL2 MYCN TASOR ZNF281 TTC19 NAV3 CR2 CCNE2 PPFIA1 PLAG1 TMEM255A IL6R SHKBP1
ALDOA FUT8 OLIG3 FBXO30 AXL PREB SATB2 DDX17 FCSK STRN3 SLC25A27 BMP3 PLEKHH2 EML5 TAF5 ZNF644 HSPA1B LEF1 GNAO1 ZDHHC17 GABRA3 E2F5 CERS6 E2F3 INA
GMNC NRIP3 PNOC LMBR1L SIDT1 DNAJB1 ZNF304 TPD52 TBCK FLOT2 DNAJC24 ZDHHC16 JCAD UBP1 FAM76A TNRC18 MEX3C ESYT3 RTN4RL1 ASIC2 ANHX VPS37B ZNF641 SGPP1 SAMD12
ABRAXAS2 PPP1R11 MTUS1 ORMDL3 PGM1 SERPINF2 PPP2R3A VAMP2 NDUFC2 CUEDC1 ARHGAP36 CASP2 MAP2K1 DORIP1 KCNK3 HCN3 ACTL10 DGKZ LDHA GCH1 MGAT4A XPO5 MTCL2 ZMYM4 PDE7B
GAS1 COL12A1 DPP3 SYT1 CORO1C SMIM15 DIPK2A DHRS13 PHF24 ADO ARHGAP44 PALM2AKAP2 CACNA1E SYN2 ACSL4 SLCO3A1 SLC5A3 LGR4 JAKMIP1 DRC7 PPARGC1B IGSF1 CSF1R TSN NOTCH1
NUMBL DGKI GRM7 RPS6KL1 KIAA1217 CHMP7 MTA2 CACNB3 CA7 ARPP19 PPP1R16B PACS1 SAR1A MBP AGO4 GMFB VAT1 RAP1GDS1 SNX15 TRIM41 DPYSL4 ADAMTSL4 RCAN1 MGAT5B CLOCK
MARCHF5 ATG4B ZCCHC17 BRPF3 SLC2A4RG CAPN6 CBFA2T3 IRF1 GALNT7 SEMA4C FGF23 STX17 PDGFRA MET LRRTM2 ABCD1 SOX4 FOSB HSBP1 DMWD FAT4 NR4A2 GPR158 SLC38A12 ATMIN
NCDN POGZ PEA15 SNTB2 MPP2 DLL1 KDM4C WASF1 STX1A PURB NAV1 EPN2 LIMD2 TRANK1 NETO1 C2CD4A KIAA1210 TMEM164 FKBP1B UHRF2 CADM4 FOSL1 TOM1 DAAM1 MLLT3
ASB1 FOXP1 RALGDS SLC30A3 ARID4B ABTB3 ACSL1 ERGIC1 CNTNAP2 CTNND2 PRKCE ELMOD1 AHCYL2 NRN1 AKAP6 NTN4 MMAB TMEM250 TMEM200B ACBD3 CPLX2 PIP5K1A LRRC7 KDM7A LMTK3
FOXG1 VTI1A ADD2 MYH9 MIDEAS SDK2 SLC2A13 CNTN2 GK5 PLA2G15 HTR2C MRPL52 NRXN2 STK38L PIP4P2 SLC4A7 FOXJ2 AMER1 LMAN2L ITSN1 RALGPS2 TMCC3 KCNQ3 ZIC5 TBL1XR1
GPR22 ANK2 AAGAB CFAP418 FBXO10 MCIDAS ZFHX4 CAMTA1 TMEM109 LYPLAL1 SVOP DCX SRPRA SEMA4B SGTA BMP8B FNDC3B ZYG11B MPPED2 CRHR1 VTCN1 GREM2 FOXQ1 AFF2 GRID1
FAM167A PTPRM GPR85 SPEG NCOA1 ZC3H4 CACNG2 CHST12 SHANK3 LGI1 BCL2 RASGRP4 ARHGAP1 GDAP1L1 CHD1 CNTNAP1 KLHDC3 FAT3 AK3 CALN1 PLCG1 TAF4B MAPK13 SVIP JMJD1C
EVI5L GPR12 PTPRD MIGA2 POU2F1 BCL11B ZBTB46 SLC44A2 ARHGAP26 MARCHF8 FRMD4A NSD1 TSHZ2 JAG1 RORA SIRT6 SGSM2 CALCR PARP8 CRTC1 FAM117B USF1 FAT2 SCML2 RELN
PCLO SLC7A2 SEMA4F ZNF282 SATB1 ANK3 PPP1R10 PID1 ANP32A AGTRAP ADAM22 MTMR9 IRF2BP2 HOOK3 MBD6 SYT9 RAE1 DCP1A LMAN1 NOS1AP HECW2 ALCAM AFF4 YY1 SMAD4
TRIM9 GLRA3 PHF19 TBC1D30 MARCKSL1 FOXN3 RSPO4 CCDC88A ZDHHC23 VPS37A RBFOX2 ATXN7 ADIPOR2 RET RPS6KA4 PEG10 NMT2 PRKD1 PIGZ TMEM184B IGFBP3 TMEM97 SIDT2 COPS7B SIX3
STAC2 CYTH4 SLC6A1 CTTNBP2NL HNF4G RIC8B FOXP2 SRC SYNJ1 PGAP4 YTHDC1 ESRRA ARHGEF3 PCNX1 RTF1 TMEM52B CDIP1 DNAJB2 KCNH7 LRCH1 FUT9 AP1S2 MAP1A WTAP VWA5B2
INHBB DOCK3 GABBR2 SURF4 CPD PLOD1 FOXN2 PDGFRB NAPEPLD AGAP2 APH1A BNC2 RAP1GAP USP24 SNX4 PGAP2 RHOV SPCS2 UNG TM9SF3 DCAF7 TMEM167B ARID4A OXSR1 GLCE
PKIA FNDC8 UBE2G1 TNRC6B ORAI3 TFCP2L1 PGF AK4 EHD4 TP73 DIXDC1 ANKS1A ITGB8 JADE2 PARD6B MTF1 ROCK1 AMPD2 CCNJL CELF6 MLLT1 TBC1D13 NFE2L1 ANKRD52 SCN1A
MAP4K4 DNAJC16 CELF3 SLC27A4 LHPP ASPHD2 COPZ1 CDC25A ZNF275 KITLG EFNB1 ATP1A2 RGMB KIAA0753 GSG1 SP2 TBC1D25 LMNB2 TNP1 PAG1 WSCD2 SIPA1 GAB1 SCN2B MYRIP
BAZ2A SERPINE1 NAP1L5 PDCD4 LZTS3 TMEM201 ACTR1A TOX USP31 EEA1 NCEH1 HK1 TANC2 ELL2 LINC02694 CDKN1C SZRD1 LRRC55 TCF12 SDHC RNF34 TFDP2 SNX30 CAMSAP1 PPP1R9B
MYADM TRARG1 TP53INP2 XYLT1 SEPTIN3 CPEB2 SLC6A17 DCAF11 AFF3 SKI PGRMC2 FNDC5 MDM4 SLC7A6 HNRNPUL2 SPRN INKA2 VCL NOTCH2 RARB TSPAN18 UBR1 ACVR2B CDK6 MCFD2
PODXL CSMD1 DAB2IP ZFTA ERLIN1 NAV2 B4GALT2 MAPT CTNND1 GNAI2 F2RL2 NR2C2 WNT1 RNF169 ZNF287 SHE TMEM33 CREB3L1 SLC31A2 CACNB1 HYCC2 RNF41 CAPN5 ADCY5 CTDSPL
ATG9A PPM1A PDE4B ADAMTS10 MON2 VPS37D KLC2 PKNOX1 NCOR2 NKTR MAZ NAA50 FBXO41 SLC12A2 GPX8 HS2ST1 CCND1 ABR SLC16A2 RALGPS1 SYVN1 GRHL2 SFMBT2 CNOT6 POFUT1
ZER1 STN1 GIGYF1 RNF213 PSD3 CREBRF OTUD3 SRCIN1 DSEL KMT2D ITGA10 RNF44 DOK6 ATXN7L3 TMOD2 FAM107A NECTIN1 CTDSP2 PCYOX1 TOB2 WDR37 SPRED1 CNOT6L TSPAN14 PDXK
ZSCAN29 ST8SIA3 KCNN3 RAB36 ADAT2 C3orf62 NDST1 NEDD4L GFRA1 ARK2C ASPNAT PAPPA ERP44 RELT UBN2 SOCS4 TNKS RAB11FIP4 CREB5 RAPH1 ATF7 FAIM2 SHISA7 ONECUT2 TENT5A
RANBP10 NEUROD2 C3orf70 JPH3 GRSF1 MINAR1 UCK2 BCL9L CACNA2D2 ADGRL1 CUX1 NPTX1 MLEC RIMS4 SPRY3 PDK3 ABLIM1 RIMS3 C1orf21 SBK1 ERC1 ZC3H7B ATXN7L3B CSNK1G1 NOS1
GATAD2B

Link: http://www.targetscan.org/cgi-bin/targetscan/vert_70/targetscan.cgi?mirg=hsa-miR-34c-5p
